Organism: Drosophila melanogaster
Source: Alliance of Genome Resources disease annotations
Evidence codes: IEA electronic annotation

Associated genes (1):
- CaMKII (Calcium/calmodulin-dependent protein kinase II): implicated via orthology, IEA based on CAMK2A (Hsa)

Disease: autosomal dominant intellectual developmental disorder 53
An autosomal dominant intellectual developmental disorder that has material basis in heterozygous mutation in the CAMK2A gene on chromosome 5q32.
Identifier: DOID:0080228
Synonyms: autosomal dominant mental retardation 53; INTELLECTUAL DISABILITY, AUTOSOMAL DOMINANT 53; MRD53
Parent terms: is a autosomal dominant intellectual developmental disorder
